Compound: loperamide
Species: Homo sapiens
Database: DSigDB
Evidence: approved drug, PubChem bioassay activity

Targets (21):
- ADRB2 (adrenoceptor beta 2): IC50 3.005 uM
- AR (androgen receptor): Potency 26.6032 uM
- CYP19A1 (cytochrome P450 family 19 subfamily A member 1): Potency 26.6032 uM
- CYP2D6 (cytochrome P450 family 2 subfamily D member 6 (gene/pseudogene)): Potency 0.0158 uM; IC50 2.0 uM; Potency 10.0 uM; Potency 25.1189 uM
- CYP3A4 (cytochrome P450 family 3 subfamily A member 4): Potency 5.0119 uM
- DRD3 (dopamine receptor D3): IC50 1.337 uM
- HRH2 (histamine receptor H2): IC50 3.081 uM
- HTR2B (5-hydroxytryptamine receptor 2B): IC50 4.105 uM
- MTOR (mechanistic target of rapamycin kinase): Potency 13.0918 uM; Potency 18.4927 uM
- OPRD1 (opioid receptor delta 1): IC50 0.896 uM
- OPRK1 (opioid receptor kappa 1): IC50 3.125 uM
- OPRM1 (opioid receptor mu 1): Ki 0.00053 uM; IC50 0.00145 uM
- PDE4B (phosphodiesterase 4B)
- SIGMAR1 (sigma receptor chaperone 1): IC50 0.628 uM
- SLC22A1 (solute carrier family 22 member 1): IC50 23.7 uM
- SLC6A4 (solute carrier family 6 member 4): IC50 2.202 uM
- STK33 (serine/threonine kinase 33)
- TDP1 (tyrosyl-DNA phosphodiesterase 1): Potency 6.6838 uM; Potency 8.4144 uM; Potency 9.7264 uM; Potency 23.715 uM
- TEK (TEK receptor tyrosine kinase): Kd 5.9 uM
- TP53 (tumor protein p53): Potency 31.6228 uM
- TSHR (thyroid stimulating hormone receptor): Potency 1.2589 uM
